# response to lead ion

Organism: Pseudomonas aeruginosa PAO1
Source: Gene Ontology annotations
Aspect: biological process
Evidence codes: IBA biological aspect of ancestor

Any process that results in a change in state or activity of a cell or an organism (in terms of movement, secretion, enzyme production, gene expression, etc.) as a result of a lead ion stimulus.

Genes annotated directly (1):
- PA0279 (transcriptional regulator): involved in, IBA

Identifier: GO:0010288
Parent terms: is a response to metal ion
